Organism: Homo sapiens
Source: Enrichr library lncHUB lncRNA Co-Expression
Set type: genes whose expression correlates most with the named gene across public RNA-seq samples
Resource: https://amp.pharm.mssm.edu/lnchub/

Genes (100):
KDM7A, ANKAR, PRSS48, AAK1, ATRX, HAPSTR1, ARL13A, SPDYE1, GPCPD1, POU5F2, ZNF891, ZNF674, MAP3K2, VMA21, PUS7L, SHPRH, FRK, TYW5, CCDC122, XIAP, TAS2R13, PHC3, ZNF81, GPR52, LCOR,
SPDYE5, GLIPR1L1, TAS2R30, TAS2R3, ZNF124, OCLM, N4BP2L2, NFAT5, USP45, ZNF717, RC3H1, PROX2, ZNF283, NEBL, GPR18, BRWD1, CCSER1, LIN7C, ADAM20, RBM41, ZNF91, SPIN2A, DIP2C-AS1, OR2AG1, TAS2R46,
OR1J1, TAS2R19, TRIM13, EEA1, ADAM32, OR2D2, TAB3, MBD5, ZC3H12B, MTRNR2L4, VPS13A, SPDYE16, OR10A5, ANKRD61, TAS2R4, GPR82, LPP, ZNF460, KCNRG, UBN2, DGKH, TAS2R50, ZNF451, BRWD3, SLC60A2,
ZNF841, PLEKHA3, GDAP2, UBE3D, BCLAF3, MAK, WDR74, FSIP2, ZNF852, CCDC7, TAS2R31, GCNT7, DIAPH2, PLCB4, SLX4IP, KRABD5, CD200R1L, ZNF518A, RLIM, SMG1, INO80D, PBOV1, OR10A2, NUFIP2, SLC9C1

Gene list: NAALADL2-AS1
